PRKCZ
Homo sapiens, Harmonizome dataset KEA Substrates of Kinases

protein kinase C, zeta. Protein kinase C (PKC) zeta is a member of the PKC family of serine/threonine kinases which are involved in a variety of cellular processes such as proliferation, differentiation and secretion. Unlike the classical PKC isoenzymes which are calcium-dependent, PKC zeta exhibits a kinase activity which is independent of calcium and diacylglycerol but not of phosphatidylserine. Furthermore, it is insensitive to typical PKC inhibitors and cannot be activated by phorbol ester. Unlike the classical PKC isoenzymes, it has only a single zinc finger module. These structural and biochemical properties indicate that the zeta subspecies is related to, but distinct from other isoenzymes of PKC. Alternative splicing results in multiple transcript variants encoding different isoforms. [provided by RefSeq, Jul 2008] (NCBI Entrez Gene Database, 5590)

Link: http://www.ncbi.nlm.nih.gov/gene/5590
Set type: kinase
Association: substrate-kinase associations from low-throughput or high-throughput phosphoproteomics data
Measurement: association by data aggregation

Genes (53):
ADD1, ADD2, AICDA, AKT1, AKT3, AQP9, BAX, CABP4, CASP9, CDK5R1, CHAT, CLASP1, CREBBP, F11R, FAM13A, GEM, GRM5, HABP4, IKBKB, IRS1, LNPEP, MAPK7, MAPT, MARK2, MARK3,
MET, MYH10, NCF1, NCOA3, NOTCH1, NR1H4, NREP, NUMB, PEBP1, PIN1, PPP1R14A, PRKAR2A, PRKCA, PRKCD, PRKCZ, PRKD1, PSEN1, PTEN, RELA, RPS6KB2, SLC39A1, SP1, STK11, TBC1D4, TRAF2,
VHL, WWC1, YWHAB
